# Mucolipidoses

Organism: Homo sapiens
Source: Enrichr library DisGeNET
Set type: genes associated with a disease
Resource: https://www.disgenet.org

Genes (12):
- CHIT1 (chitinase 1)
- CTSA (cathepsin A)
- DHCR7 (7-dehydrocholesterol reductase)
- DPAGT1 (dolichyl-phosphate N-acetylglucosaminephosphotransferase 1)
- FUCA2 (alpha-L-fucosidase 2)
- GLB1 (galactosidase beta 1)
- GNPTAB (N-acetylglucosamine-1-phosphate transferase subunits alpha and beta)
- GNPTG (N-acetylglucosamine-1-phosphate transferase subunit gamma)
- HPRT1 (hypoxanthine phosphoribosyltransferase 1)
- MCOLN1 (mucolipin TRP cation channel 1)
- NAGPA (N-acetylglucosamine-1-phosphodiester alpha-N-acetylglucosaminidase)
- NEU1 (neuraminidase 1)
